Organism: Homo sapiens
Source: DSigDB
Evidence: PubChem bioassay activity

Targets (1):
- RGS4 (regulator of G protein signaling 4): Potency 37.6858 uM

Compound: Uridylic acid
